Therapeutic Target Database, successful target

Drugs by highest clinical status
Approved: Efbemalenograstim (modulator); Interleukin-3 (modulator)
Preregistration: Neugranin (modulator)
Phase 3: DA-3031 (modulator); MK-4214 (modulator); LA-EP2006 (modulator)

Function: Granulocyte/macrophage colony-stimulating factors are cytokines that act in hematopoiesis by controlling the production, differentiation, and function of 2 related white cell populations of the blood, the granulocytes and the monocytes-macrophages. This CSF induces granulocytes.
Class: Cytokine: interleukin
Synonyms: Pluripoietin; Lenograstim; G-CSF; CSF3
Gene: CSF3
Target: Granulocyte colony-stimulating factor (CSF3)
